# decreased pancreatic beta cell number

Organism: Mus musculus (genes given as human orthologs)
Source: Harmonizome dataset MPO Gene-Phenotype Associations
Set type: phenotype
Association: gene-phenotype associations from phenotyping studies of knockout mice
Measurement: association by various assays depending on phenotype

fewer than normal number of the cells of the pancreas that secrete insulin (Mammalian Phenotype Ontology, MP_0003339)

Genes (36):
ADIPOR2, AKT2, AQP7, CACNA1D, COL5A3, CYB5R4, DACH1, DNAJC3, EIF2AK3, FGF10, GLIS3, HNF1A, HPRT1, ILDR2, INS, INSL5, INSM1, IRS2, LEP, MIR375, MNX1, NEUROD1, NEUROG3, NKX2-2, NKX6-1,
ONECUT1, PAX4, PAX6, PCSK2, PDX1, PRF1, RASGRF1, SEC23B, SEC61A1, SSTR5, WFS1

Link: http://www.informatics.jax.org/searches/Phat.cgi?id=MP:0003339
